GO0007275 multicellular organismal development
Mus musculus, miEAA, miRWalk GO mature

microRNAs (102):
mmu-let-7b-5p, mmu-miR-30a-5p, mmu-miR-124-3p, mmu-miR-431-5p, mmu-miR-128-3p, mmu-miR-27b-3p, mmu-miR-93-5p, mmu-miR-181a-5p, mmu-miR-17-5p, mmu-miR-203-3p, mmu-miR-126a-5p, mmu-miR-433-5p, mmu-miR-486a-5p, mmu-miR-351-5p, mmu-miR-184-3p, mmu-miR-133b-3p, mmu-miR-30c-5p, mmu-miR-150-5p, mmu-miR-30b-5p, mmu-miR-125a-5p, mmu-miR-125b-5p, mmu-miR-133a-3p, mmu-miR-470-5p, mmu-miR-362-5p, mmu-miR-23b-3p,
mmu-miR-195a-5p, mmu-miR-136-5p, mmu-miR-26a-5p, mmu-miR-10b-5p, mmu-miR-7b-5p, mmu-miR-16-5p, mmu-miR-429-3p, mmu-miR-200a-3p, mmu-miR-20a-5p, mmu-miR-434-5p, mmu-miR-141-3p, mmu-miR-298-5p, mmu-miR-301b-3p, mmu-miR-34c-5p, mmu-miR-449a-5p, mmu-miR-219a-5p, mmu-miR-196a-5p, mmu-miR-30d-5p, mmu-miR-466h-5p, mmu-miR-206-3p, mmu-miR-471-5p, mmu-miR-153-3p, mmu-miR-15a-5p, mmu-miR-297a-5p, mmu-miR-433-3p,
mmu-mir-483, mmu-miR-31-5p, mmu-miR-1a-3p, mmu-miR-149-5p, mmu-miR-9-5p, mmu-miR-758-3p, mmu-miR-92a-3p, mmu-mir-132, mmu-miR-324-5p, mmu-let-7e-5p, mmu-miR-425-5p, mmu-miR-21a-5p, mmu-miR-146a-5p, mmu-miR-296-5p, mmu-miR-340-5p, mmu-miR-204-5p, mmu-miR-223-3p, mmu-miR-434-3p, mmu-miR-126a-3p, mmu-miR-451a, mmu-miR-34a-5p, mmu-miR-541-5p, mmu-miR-200b-3p, mmu-miR-134-5p, mmu-miR-194-5p,
mmu-miR-127-3p, mmu-miR-468-3p, mmu-let-7a-5p, mmu-miR-29c-3p, mmu-miR-709, mmu-miR-19b-3p, mmu-miR-34b-5p, mmu-miR-101a-3p, mmu-miR-363-3p, mmu-miR-106b-5p, mmu-miR-20b-5p, mmu-miR-96-5p, mmu-miR-190a-5p, mmu-miR-324-3p, mmu-miR-455-3p, mmu-miR-326-3p, mmu-miR-132-3p, mmu-miR-3960, mmu-miR-200c-3p, mmu-miR-145a-5p, mmu-miR-155-5p, mmu-miR-199a-5p, mmu-miR-135a-5p, mmu-miR-24-3p, mmu-miR-130a-3p,
mmu-miR-137-3p, mmu-miR-30e-5p
